Organism: Mus musculus (genes given as human orthologs)
Source: Harmonizome dataset JASPAR Predicted Mouse Transcription Factor Targets 2025
Set type: transcription factor
Association: target gene-transcription factor associations predicted using known transcription factor binding site motifs
Measurement: association by computational motif search

Genes (2500):
KRTAP4-5, PRAMEF7, VN1R5, ZNF34, SYCP3, DEFA6, KRTAP4-3, KLK1, SPIN2B, SSX4B, LILRB5, EIF1AY, PRL, SERPINA3, ALYREF, MRGPRX1, KRTAP4-1, IFNA7, FAM9B, FBXW12, SERPINB9, GZMB, TCL1B, SPOP, OR5P2,
HSD3B1, ASMT, CLDN34, RNASE3, RDH16, CYP3A5, SIRPB1, OR4C15, SLC22A9, OR2AG2, LOC107987479, AADACL4, TRIM5, ZNF429, KRTAP29-1, OR5B3, LY6S, FPR2, MSANTD5, TAS2R14, OAS1, BCL2A1, CD209, GSTM1, MAGEA10,
CSTA, MAGEB6, APOL3, CD300LF, ERVFRD-1, SLC38A1, SERPINA1, OR2T5, ZNF845, CES2, H2AL3, CCL21, SMARCD3, KRTAP10-11, H2BC13, RTL8C, SPCS3, OR10A3, OR8G5, PCDHB5, OBP2B, GRIK5, KRTAP5-2, CHIA, CLEC4C,
GSDMC, OR8K3, ANG, SEMG2, RNF26, PRDX5, DDX59-AS1, SERPINB1, CES1, HAVCR1, KRTAP5-11, NLRP4, CYP4F8, SPNS1, PUM2, S100A9, OR5D14, OR4X2, SLC60A2, MCAT, MNDA, C1S, PPP1R2B, SYSRN, OR4B1,
UGT1A7, OR2H1, OR10AD1, SLCO1A2, RAET1G, SLC22A13, AGBL1, TP53RK, SPAM1, ZNF747, KRT33A, CD300C, RBMXL1, FEM1C, SLFN12L, PEMT, TSPO, CYP21A2, TPSB2, OR5AN1, POTEA, KRTAP13-3, KRTAP16-1, MMP1, SLC68A1,
KRTAP11-1, NDUFAB1, KRTAP3-3, OR2A1, IRGM, NAT14, SERPINB6, SPATA31F1, KLK15, ZKSCAN4, MPND, ERH, KHDC1L, TNNI3, SRGAP2, STK24, DYNLT1, CLEC2D, PNKD, PTGIR, ORM2, KIF20B, RABGAP1, TAS2R10, CLIP3,
KCTD11, REG1B, LDB2, LDLR, AK1, SLC27A1, PPM1M, CELF5, ZNF780A, MMACHC, CLN3, OR51V1, CCL27, PIKFYVE, MPP3, OR5H15, TINAGL1, IL12B, OR7G2, ENY2, BRIP1, OR10AG1, SMOX, C5AR1, RSKR,
KRTAP4-12, CERS6, NAT8, ZNF395, SOCS4, STAP2, LCN2, KCNG4, CES3, LRG1, SERPINB3, SEC22C, RCAN1, TAS1R1, TBCE, DPP7, PIGF, SLC22A5, RC3H1, SPPL2A, SGPP2, PRSS33, CHCHD4, INTS1, NCF4,
E2F4, TRRAP, OR10Q1, CFTR, NMNAT3, MARK4, KLRB1, CS, SOAT2, RASGRP3, TIAL1, OR10G3, FA2H, TIE1, SLC41A1, SRP72, FFAR1, OR5V1, ZNF407, SLC51A, TLR3, ZNF574, OR5T2, NDUFA13, ZBTB26,
ZBTB6, ANGPTL2, RAMAC, CD200R1, CHGA, SEZ6L, GRIN2B, GLB1L3, OR4A16, SLC22A4, MINDY4, QRFPR, ACLY, FGF18, OR10G9, SLC22A3, MSRA, GPR31, LLGL1, RAB39A, ZSCAN18, DPEP2, CAMKV, IFIT3, ATP1A4,
RPL27A, ELK4, OR14C36, LAMA4, HACD4, SPRR4, DDX18, LGALS12, SLC25A11, RNF167, PLVAP, NUDT11, CD55, PRSS22, OR2Y1, TAAR8, GBP6, OR4D10, ACOT1, ZNF892, TOR4A, ANTXRL, CAPZA1, DPP8, UROC1,
PPAN-P2RY11, NOL9, CHCHD2, ARHGEF1, ADGRF4, UNC5CL, CCDC32, GAL3ST3, ZNF668, TFF3, PPP4R3B, ZDHHC12, IL11RA, JPH4, SH2B2, TSPAN32, ANGPT4, CUL7, VPREB1, KISS1R, PHF11, MS4A6A, LY6G6F, BTBD16, OR7A17,
TESC, DSCC1, CLCNKA, GPA33, H4C15, TELO2, PLA2G4B, PIMREG, CYRIB, CRIPT, EPS8L2, COQ10A, CPT1A, MYCBP2, PMS1, ORMDL1, C1R, CREB3L4, DLG5, PTGES3L, EMB, EXOC3L1, SLC6A18, EIF4A3, SULT2A1,
PROC, GPR83, CXADR, SP8, FERD3L, WNT3, ANKRD1, TRPT1, NUDT22, GYG1, CYP2A7, SGSH, SLC26A11, NFKB2, SYNGAP1, CTU1, CORIN, MFNG, HAUS8, ZNF233, ABHD17A, CYP4F12, HS3ST3B1, TRIM54, CST3,
CFAP161, SLFN11, TCP10L, CANT1, JSRP1, TMPRSS4, CD22, TENM1, TMEM164, ELOVL1, TRIM9, MSI1, NIBAN3, METTL2B, NIPSNAP3A, PCDH12, RNF14, VSIG10L, MRGPRE, KCNK1, SLC28A2, FAM237B, IL21R, SYNRG, ZNF213,
SLC9C2, ABI2, RAB9A, CEACAM18, SYCP2, HLA-DMB, KCNH8, SMIM29, YJEFN3, PLIN4, PTPN7, TMED7, CYP46A1, PALM, ZNF648, HSPA4L, OR8D1, PPA2, BPNT1, GNPDA1, ERG, POLI, TLN1, ZNF724, ANO2,
PAK1IP1, LCT, PLA2G12B, NLRP3, TMEM223, UBE2F, LRRC49, SMIM44, CREB1, RORA, KLK5, CASP6, KDM4D, FLII, RAB11A, PDE8B, ITGB7, CABP5, LTA, RIBC1, CHCHD5, SPATA25, GOLT1A, FOXP3, MRPS26,
STX6, OR7D4, ETF1, KIFC1, OXCT2, KBTBD11, HID1, CARD14, PAPLN, CCDC93, LGALSL, TCEAL6, MSL3B, TSC22D4, TNFRSF10D, TICAM1, HRNR, OR8H3, HCAR3, DUSP15, TNFRSF18, RAB33B, PDZK1IP1, CHST3, ENTHD1,
PRKD1, TXN2, KCNMB3, DOK7, MRPL41, RTL5, MIPEP, FGGY, ZGPAT, SFT2D1, OR52R1, NPDC1, ASPA, MRPL37, CDA, CCM2, C1QC, RIMBP2, PELP1, MAD2L2, ZDHHC15, FKBP15, SLC31A1, OR4C46, TSSK6,
MRPS34, ANGEL2, ZNF691, IDS, LIN7B, PRKD2, SIGMAR1, RAMP2, FRYL, AKAP14, KLRC1, FAM110A, TMEM179, PRSS27, MRPS18A, MUC5AC, OR2T6, CCN6, ATG4A, LY6L, IL17F, AKR1B10, MGAT4D, LOC112694756, B3GAT2,
PORCN, GKN1, OR6B3, SERPINA2, MAP3K13, H2BC4, TMEM9B, APBB1IP, CPNE8, LGALS3, CKMT1B, RPEL1, CD2BP2, OR1I1, SEC23A, GALNT12, HYAL2, LIMK2, ARFIP1, TIMP1, KLF7, NDEL1, ITGB3, FRMD4A, PRSS57,
LEPROT, VN1R4, MYOM3, POTEF, TRMU, TRAF3IP3, MMAB, C1QTNF5, CUEDC1, ADRA1A, AMIGO1, ACTG1, RAPGEF5, TRIM31, TREX1, MCEMP1, SNX20, BIRC5, TMC8, BAK1, ARHGEF39, OGFOD1, SLC25A26, SLC44A3, INPP4A,
KRT8, BBIP1, TMEM176B, NANOS2, IL7, TMEM259, TRIM43B, ANK3, USP19, GAR1, MEF2D, AMDHD2, GARIN1B, TRNT1, HEYL, ACKR4, NOM1, GMNN, R3HCC1L, CYP4X1, MAP3K7, OGFR, MYBBP1A, DOK4, ABCG2,
PCOLCE, TECR, SACK1E, LURAP1, HNRNPUL2, COQ8B, SHQ1, GPR62, ECT2, VSTM2B, RAB29, SKAP2, CDH23, OR2A14, GIN1, TSPAN31, SERTAD1, KAT7, RFX6, AAMDC, VOPP1, EID3, RBCK1, CCDC142, OR6C6,
ARHGAP31, ARPP19, RIN3, HHIP, KIF1C, IRAK4, ARHGAP33, ALDH3B1, C1QTNF1, STBD1, MRO, GGTLC1, KRT9, CASP8, ADGRG1, CPA4, NDUFA2, CKAP4, MAB21L4, FGG, SLC35D3, CMC4, IP6K3, SLC6A1, GALNTL6,
RAMP3, TACR1, MAN1C1, AMBP, SLX1A, IRF2, ATP6V0E1, PIK3R6, RUNDC1, SSC4D, CALCA, MCM7, TTC7A, CXCL10, ZDHHC18, SOD2, PGGT1B, HSPB2, ASB16, SPATC1L, C4A, TPD52L3, KNDC1, CALHM3, PPCS,
SAMD11, KIDINS220, RPS6KL1, IL1RN, PANX2, MFAP1, TSGA10IP, TOX2, VDAC2, CLCA2, ZFPM1, CD300LD, CRYBB2, CSTB, RNF39, PPP2R2C, TES, RERG, ADGRF3, HBA2, SLIT3, TKT, AQP2, PRR23B, RAB27B,
MAP4K2, LENG9, FGFR4, TMEM45A, NPFFR1, CCAR2, ABCG5, WDR83, RASSF10, CXCL3, NUTM2F, ARFGAP2, CHSY3, MT4, PPP2R2A, FBXO32, NECAB3, CCNDBP1, CALHM2, LMBR1, MRPS9, MOSPD1, SPAG4, RBP7, CTRB1,
CEP350, OR51B6, EGFLAM, SETD1B, GMFG, ZNF526, CLEC10A, KRABD1, KPNA2, CD28, CRIP2, PSD2, HRC, CUL4B, ZFP36, PWWP3A, SLPI, FNDC9, VPS33A, APLNR, SUMO2, ASB2, CPSF4L, MYBPC2, SLCO6A1,
DIS3L, CPT2, GUSB, SNUPN, UBL4A, BLTP3B, POLRMT, CHAMP1, DYNLT2, FMO5, IVNS1ABP, CIMIP2A, PPP4R4, NKX6-2, LAIR1, OR8A1, DRAXIN, MVP, GPR146, BBS12, ADRM1, CENPW, LRAT, SMC1A, CYP2J2,
PNMA8C, PCDH10, UNC13D, HEATR6, GPX4, WDR45, H2AB2, SBDS, ADAMTSL5, AOC1, ANKRD34A, BDKRB1, EXTL1, LCMT2, MAPDA, CCDC22, TRIP10, PHRF1, ASB5, UBE2J2, LPAR5, RABGGTA, DCTN3, SNRNP48, TINF2,
FAM184A, SLMAP, WDR20, ITGA4, UNC50, COA5, HESX1, ADH1B, NUDCD1, ARPC1B, LTV1, AIM2, COG7, CYP4F2, CD59, ABHD3, CCR1, PDE9A, SLC25A45, BORA, MZT1, FURIN, SEMA4A, CHRNA4, CDC5L,
PRDM7, CPA6, DNAH17, CRISP3, SARM1, SYTL5, CHGB, NCKIPSD, DCAF13, HHATL, FGF1, PLA2G6, PAPPA2, RPLP2, TSKU, ALDH3B2, SNCA, PPP2R5E, KCNH7, COL1A2, SMIM17, KCNK12, TCEA2, ZSWIM6, TMT1A,
SUMF1, ANKRD53, ATXN7L2, SNRPA1, MRGPRF, ARFRP1, UROD, AREG, ACP3, SPATA22, TNXB, GPR65, PET100, ANO5, PODNL1, OR10H2, MOGAT1, ACP4, NAPSA, CHRNA3, SERPINB5, TBC1D22B, OR4X1, XYLT1, OR56B1,
PDLIM4, DAZAP2, FCGR2C, SHROOM1, IGSF9, BANK1, ABCB1, SAAL1, CDADC1, ETNPPL, SH3YL1, ZFAND2B, OR13J1, CELA3A, NDFIP1, GLIPR2, KRTAP8-1, TREM1, P4HTM, SCAMP5, LARS1, MBD3L1, ACSM5, SLC26A1, H2AX,
UTP15, ANKRA2, GPR160, HAND1, GDI1, LRRC30, TLE7, ZNF775, SLC26A5, FBXO40, FZD8, CLDN17, LGSN, NMT2, ALKBH7, PRSS2, BLNK, P2RX7, GLYAT, NEURL3, TRIM32, ZNF77, OR5K4, UTP14C, FAM181A,
CCRL2, TRIM47, CCL23, FBXL17, JPH3, RBMS2, SCAF4, MAP2K2, EIF5, NXT2, TAC4, PATE1, FRRS1, METAP1D, TERF1, CXCR3, ANKRD44, PCDHGA5, FERMT3, MCM3, UHMK1, OLFML3, KCNC4, CMTM6, ACAP1,
PACRGL, F2RL3, MPV17L2, CDH17, TAFA5, INCENP, SPCS2, PTBP3, ANKHD1, MYRFL, RPS13, GFM1, CSNK1G1, TRIP4, MCL1, AP1S1, KLHL32, ZNF697, AMN1, TMC6, ITIH5, MARVELD1, ASB10, RSPO4, OR5M1,
SPHK2, DHX8, CCDC68, EFHC1, SLC33A2, HOOK3, EIF2AK2, TAF1A, SPAAR, PIGBOS1, MTHFD2L, AGAP2, GTF2IRD2B, TMEM171, RAD54L, POMGNT1, SNAI1, CTSO, LAMB3, TONSL, ST8SIA1, ZNF706, TBATA, PHACTR2, DPM1,
MOCS3, MBD6, PIH1D2, NKAPD1, GJD3, BTBD2, DRD3, FHIP2B, TAF2, COX5B, XKR6, SIX3, KLF15, MYO18B, CSPG4, HMGN5, YKT6, EXOC5, QRFP, NUDT21, RWDD2B, PPM1E, ORMDL2, PRSS38, B3GNT2,
OR2AJ1, SLC13A3, LTBR, LNX1, LHFPL3, NEUROG1, PADI3, RRAGA, TOP1MT, PSMF1, CYP27B1, PARM1, RUNDC3A, PRSS16, POLR1H, ZBTB37, ZNF655, CIMAP1C, ZFP62, SHOC2, DEFB110, SLC25A29, ACTR8, NMUR2, STYXL1,
MDH2, ZAN, ORC6, SELENBP1, WFDC2, PPP3CA, GPNMB, PML, HCLS1, ASAP1, CCDC157, IMPA2, SF3A1, GAS2L2, TROAP, SMAP1, CDCA4, DNAJB1, TMCO6, DENND6B, POLE4, TCTN2, DUSP12, CACNA2D4, PCDHB7,
FYRD1, RNF180, GP1BB, PLXDC1, PTPMT1, KCTD4, ASZ1, TACO1, NKX2-8, SIRT6, TAF11, ERBB2, LYRM9, KCNH5, IRF5, CCDC69, CD6, PRPSAP2, SOX10, ESR2, CIMIP4, IPCEF1, POLR1B, CHMP2A, PIK3CG,
TRMT13, DRC7, INTS12, GSTCD, ARL6IP4, PABPC1L2B, TBCC, IRF3, RNF185, ETFBKMT, DLC1, IFIH1, ACOX3, ISX, SPACA3, PHOSPHO1, UCHL5, NPY2R, SLC35H1, RNASEH1, ATRN, NEDD9, LEMD2, SLC35G2, CDC42EP5,
B4GALNT2, ITPKA, RBM3, STMND1, TFEB, RNASE12, POFUT4, DCST2, LRRC3C, CFAP157, ISL2, OSCP1, GPHB5, VPS26C, ALX4, MOG, CSF3R, MED14, ZPR1, KPLCE, COX7B2, MRLN, SLCO2A1, CROT, SPIB,
PIK3R5, S100A11, NR1D1, TRAF4, SPATA20, CCNJL, TGM3, GPIHBP1, UBE4B, ZNF76, LRRC10B, DERL2, GPR20, ARL6IP6, PRPF40A, MAGEL2, CTNND2, NOTO, ZNF260, RO60, IFNL2, PNMA8A, ABCC8, CDK13, CFAP91,
ATXN2L, INCA1, XAF1, CLSTN3, AOAH, RNF32, SNX7, SLTM, DMTF1, SLC22A16, CINP, TRMT10B, OVOL3, KRT19, PDPK1, IL18BP, RETREG1, FBXL14, PPRC1, CNTN2, GIPR, IFIT1B, HAUS4, GLT6D1, PIBF1,
MYCL, LONP2, BYSL, MRPS10, AKR1A1, PPP1R12A, DAO, SRP14, REP15, STARD10, PRDM15, CYP4F22, PHACTR4, NWD2, LDHA, RD3, ELMO1, TLR9, SPEF2, MIA3, MYRF, STAU1, GAPDH, CDK20, MPL,
NSMCE4A, HSFY1, POU5F1, DEUP1, P2RX2, TUSC2, OR13F1, TPRA1, CDC42BPB, AP3S1, ARHGAP30, ATG12, THOP1, TAF1C, NFKBIL1, MPLKIP, KIF5A, SCO2, VIL1, HYAL3, LOC107985101, ASCL5, NAGPA, NR0B1, SERPINH1,
ITIH3, RLN3, PXMP2, RASSF3, SH2D3C, MRPL1, RBMY1D, NLRP14, CCDC78, PROM2, NRAS, GFY, LMNA, OR51Q1, NTS, PDCD2, ERP44, GCDH, PIGH, ZMYND12, GBP5, CORO7-PAM16, GOPC, KLHL1, HRH2,
CWF19L2, CASP2, FAAP100, PLA2G4F, LCN10, DAPK2, SLC35B2, SPMIP10, NAA80, ACOD1, FOXRED1, ST14, IRX4, GGT6, LGALS3BP, IL17C, PYCR2, GADL1, LOX, CHI3L1, USF1, NRXN1, DLL3, KRT40, SCD,
SRRM3, SAR1B, SEC24A, PWP1, CHIT1, STAG2, TOR1B, DPYSL4, GDF5, CDC42EP3, OR7E24, COG1, TUNAR, KLHDC2, SOCS5, SCIN, OR56A3, DEFB130B, HGFAC, CLTA, ADGRV1, APOA5, TFR2, CACYBP, RALGAPA2,
CNOT8, CHRNA2, HINFP, UBAC1, SELENOP, TPCN2, IGSF23, ASB11, AOX1, LHX4, ZNF142, ARL8A, HOMEZ, XPO6, SMCO2, ATF4, GPR26, PTPRCAP, CCDC171, ESYT1, NPBWR1, TNFSF9, ANPEP, MYLIP, CCHCR1,
XXYLT1, SMYD2, PPP1R35, CDK3, NRSN2, CHRM1, CCDC91, TSHZ2, PSRC1, ACO1, LDAF1, ICAM1, KRABD3, TMSB10, OR5M3, MYO1G, PBX4, ASAP3, ZYG11B, SPATA31G1, SAP25, NUBP2, PPP1R3F, ADH6, CCND2,
ALK, METTL27, EPN1, UBAP1L, SPRR3, CIMAP2, GABPB2, LOXL3, CXXC4, AGER, MUC5B, CLDN9, TRIM3, HOGA1, CNTNAP2, KCNK7, ADAMTS13, SOD3, CDC42, DESI2, ANKRD40CL, TEFM, RAD51D, PRRT1B, KCND1,
DPYS, SEC13, TPD52L1, SIGLEC9, KCTD12, SLC39A9, SLC25A37, ANKAR, ATP13A4, DCAF12L2, ZNF570, CATSPERD, DAW1, NECAB2, KCP, RAB27A, FGD2, LOXHD1, PPP1R14D, ZNF18, GRIP2, GAPDHS, FGF13, SLC24A4, NDUFS2,
PDCL, EFNA1, MYO3B, BCLAF3, SLC6A20, DLK2, ADAM11, EGFL7, CEP164, PSMD14, MSRB2, RFX7, STAC3, PLSCR1, CFAP20, OTUD1, DSPP, VSIG2, AJM1, NDUFAF7, UBD, TUBA3C, TRMT112, PDE6B, SPATA21,
SCYL1, SLITRK3, TAF3, SLC35A5, ATG3, EPPIN, NPHP4, IDH3B, POU5F2, NLRP1, B4GALNT1, MSN, PIERCE1, INHBC, ACAP2, SPACA7, PUDP, SIPA1, LRRC75B, SMPD3, FBF1, TMEM208, SLC13A4, OXR1, EFCAB6,
REG4, OR6C2, SLC38A8, GPANK1, GCM2, CDKL1, CCDC80, MRPL23, SERPINA9, CYP1A1, BDH2, ZNF83, ZYG11A, SRMS, ZCCHC13, EIF3K, MAP4K1, HNF1A, PTGIS, PKD2L1, NAA60, TTC17, GPN2, PFKFB2, SPMIP2,
HNRNPL, DNAJC13, MOCS2, DNAH7, MAP3K8, CHST1, TNFSF10, DGAT2L6, TUBB, ADAMTS16, PSMC3IP, TMEM255A, ZBTB8B, SERINC2, RETN, AMOTL2, HMGA1, IGSF11, COX14, PNMA1, LIMA1, TAS2R7, FLYWCH2, ZEB2, NCAPH2,
LMF2, FZD1, KIF4A, VSIG4, TSLIG1, PCNA, LDLRAD2, MAPK12, HECA, MED11, SYN1, RNF40, CYP17A1, USP25, KRT32, GBGT1, GIGYF2, ARHGEF5, SMIM1, ITGA1, RBBP8NL, CMTM2, BCORL1, SUPT20HL2, LY6G5B,
CA6, MAGEB5, TMEM204, PKN2, ACTA1, ETFB, S100A14, DOLPP1, GPATCH2L, SULT1A4, CREG1, TNFAIP2, GDF11, ENTPD3, GPR162, DAND5, PDZD2, CYP19A1, STPG3, ATP2B1, WDR46, RPRD1A, HS3ST6, GPR25, SPEM2,
EPHA1, COX8A, DDX56, LHFPL6, TIMD4, COX6A1, CTTNBP2NL, ZNF248, SLC5A10, POU2AF3, SH2D1A, WDHD1, COL11A1, BEX2, CDC16, KDM7A, TMEM131, CIMAP3, CLASP1, MAFF, TMEM174, UFC1, GRXCR2, SRFBP1, MCHR1,
ENO2, EEA1, TMEM143, PGBD5, HTR2A, ROM1, GJA1, SLC25A32, TMT1B, SPATA1, CDK7, PIGR, ZNF473, CHRNA9, PRRC2A, PP2D1, EPOR, DLX2, HAGHL, RFC5, WSB2, TM4SF20, ZBTB1, ATF6B, MPZ,
MUSK, PSMB10, TMEM129, MARCHF3, S100G, KIF6, PSTK, PRND, EFNA5, ANKRD13D, CNKSR3, KIF1C-AS1, NCSTN, LRIG1, REM2, HPS6, PCDHA5, PDE4B, DENND1A, ADH7, MRPS25, NFASC, VSIG1, BGN, SPINT1,
MAP3K11, CYRIA, PCNX3, SYN2, PRKCSH, IL10RA, ITGA2B, CCDC89, GBP4, RFK, MARCO, HTR1F, INTS8, PCYOX1L, DACH1, ZFP3, SNRNP70, VSIG10, UMAD1, CHRM4, OR5F1, RASGEF1C, MAPK14, SPOCD1, MCC,
CCL8, ANKRD37, DYDC2, CYP8B1, APH1B, TTC13, RBP1, LIMCH1, NLRC5, GALP, UPRT, PLEKHO2, STYK1, CIROP, ST18, EML1, POLR2H, ABHD11, LRRC2, GPS1, OR2AK2, FANCC, PDP2, LPCAT3, PSEN1,
ABTB1, PCYT1A, CDH19, CSDE1, ITPR1, NPRL2, TEX29, ARHGAP8, TMEM217B, CNKSR1, GTPBP1, DPP6, CEBPZOS, IBSP, PMPCA, ENTR1, RAB44, OR5K3, HAGH, ACADM, ZRSR2, COXFA4L2, OPN1MW3, IL22, TAX1BP1,
F5, VPS18, GAST, SIX1, FAIM, S1PR4, ATP5F1D, IL12A, TOMM7, CISD3, DYNLT3, NDUFB2, CFAP90, SGIP1, CAMK2A, CHD1, TRIM69, DRC11, FNDC4, DNAAF6, PTN, ANKRD63, ZFP28, SEMA6D, CIMIP1,
LMAN1, VIT, MAPK8IP3, PLK3, DPPA2, TRPM5, TSLP, IFI30, DLGAP3, AGTR1, CDH22, RTEL1, MTNR1B, METTL8, TMEM74B, PLPP2, ALPK3, PGAM5, AGPS, ARFIP2, NMRK2, ALDH1L1, TREH, FBXO41, GYPC,
FAM110B, DNAAF3, SGPP1, TAS2R3, MIDN, PDZK1, CD160, SEMA4C, SLAIN1, PIGS, PSAPL1, TAS2R41, PLSCR4, PGAP1, CLSTN1, ATP2A1, CKLF, RIPPLY1, MANSC1, CSF2RA, FGF19, INF2, CNFN, HEBP1, FAM234B,
ZNF558, CILP, ASIC4, OR51F1, MCOLN3, IGFL4, ADAM33, OR5D18, CCDC185, PPM1A, ZP2, FGF23, PPY, ABT1, FSCN2, EPC2, SIPA1L1, LDB3, PCTP, IPO5, RUNX1, INPP5F, BPIFA1, TMEM132C, P4HA2,
LINC02762, LRRC61, CACNA1D, UGT1A3, SLC25A21, MYC, CDH15, FBXL15, IL20, DYNLRB2, LPP, MOCOS, SPATS2, CNOT6L, DEFB123, TIMM50, ZNF496, PYCARD, LCN6, IL17RC, FAM32A, NME2, KRCC1, DLX4, RPL37,
CHMP1B, ST7L, SYS1, CKS1B, SERPINF1, SCAF1, DAPP1, USHBP1, CRADD, CYTH4, ENPP3, NXNL1, ITGB2, OR1N2, SLAMF9, STT3B, FYN, LSP1, LY9, FOXC1, PRR5, VAV1, FUT7, MGARP, KBTBD4,
NDUFS3, RALB, TXNDC5, NPC1L1, NXPE3, MORN5, NDUFA8, KIRREL1, NLRC4, SC5D, ATP5PF, MDGA2, LTB, HACL2, ACAD9, CLVS2, PRELID3B, LIME1, BAX, XRN2, SMNDC1, MIMS2, DIO2, ZNF513, FFAR3,
ALDH1A2, RHBDF1, OMA1, CFAP36, ACADVL, LSM2, GCHFR, OAS3, MYADML2, FOXO4, LEMD1, ECSIT, CLCA4, HTR4, TMEM106A, TLCD5, MPPE1, SLC13A2, HMOX1, OR6C1, TMEM175, GAK, SCGB1D1, PIK3R1, SLC30A2,
TRAPPC9, PAQR7, PPFIBP2, LMTK2, CNOT11, DDX23, AKNA, SCRN2, B3GNT9, TACR3, MATCAP1, CCDC38, EPN3, NUP107, CEACAM21, DIAPH1, MAP3K2, CAPN6, CLTB, ETV3L, PTPRT, ADAMTS4, CORT, ARMC7, EIF5A2,
AQP3, ALG8, MPEG1, TIRAP, UBE2Q1, MAP2K5, MBD5, ZNF148, IBA57, ZP4, MAP3K6, CORO2B, TNFRSF13B, GAP43, ARL14EPL, GRK2, PRR33, GFUS, S100B, RNASEH2A, CEP128, TSHR, GPR174, IGF2, APOC3,
INTS4, BTBD8, APBA2, ECT2L, SH3TC1, ZC3H10, EGLN2, REC114, PI16, SH3D19, NOSTRIN, ARHGAP35, SLC15A3, USP7, CATSPERZ, GNB5, FECH, TRIM26, AP1S3, KBTBD13, KLHL20, MYSM1, NOP53, FBXW5, CUEDC2,
CLDN7, BMAL1, PTPN6, EHHADH, EIF3H, GPR143, AKAP4, B3GALT4, SLC27A4, FTCD, SUPT20H, LHFPL7, CCR7, GRAPL, SECTM1, ZC3H18, FABP5, PURB, PATE3, NAA50, ATP6V1A, OSTN, TEAD4, PEBP4, OR2B11,
SLC23A3, POLM, MADD, MRPL42, CATSPERT, BCL2L13, SPRYD7, ZNF768, CSTF2T, KCNIP4, TRAM1, FAM177A1, RTF2, TBC1D23, HCAR1, CCL17, SAMD13, LENG1, BRCC3, TRIB1, LINGO4, ISCA1, ACSL4, S100A10, LRMDA,
NOAZFP, ESYT3, GPR141, SEPTIN7, HSPA1B, ARMC3, NEK4, DNAH11, CFAP92, ERLIN2, SPDYE21, PARG, TIMM23B, ADAMTS3, YPEL2, XKR7, TEX19, FCRLB, MIMS1, RNMT, LXN, RNPEP, F3, ZNF629, ASB9,
CCDC141, OR4K15, RAB35, JAK2, ALG12, NDRG4, SMDT1, HYKK, NAGA, PHETA2, RPL6, PIP4K2C, THSD1, TMEM138, EXOC6B, GALNT2, PHLPP2, STK4, MSMB, TRIM6-TRIM34, NLRP5, LY6E, CHD4, ERCC1, PLS3,
GPR39, ZNF205, TPTE, TCTN3, TOB2, MYEF2, DRC11L, TMEM121B, PDE8A, PAX4, ENO1, CCL22, OPTC, STPG2, DOT1L, NLRP10, ACVRL1, LECT2, TRABD, CEP70, N4BP3, RCAN2, EFCAB10, TMEM221, PUSL1,
SLC10A2, MYMK, RABGAP1L, NWD1, PIK3R4, LMO2, IL34, ZNF853, PLG, SLC25A47, CNTLN, UBE2Z, TSGA13, YTHDC1, MRPL13, CCDC182, NDUFS5, PARD3, RNASE4, SPTBN5, GAS2L1, TRIP12, STARD8, OR4C45, PIGG,
ASGR2, DTD1, PRELP, ACKR5, HOXB13, HSD11B2, FAAP20, DRC10, NAPEPLD, OR4C12, ARHGEF11, VEZF1, ARID3C, OR5A1, NREP, RASL11A, CBLL1, SLC28A1, CLDN1, PEX39, LHFPL5, CLASP2, DNAJC14, PNPLA5, CPQ,
ALDH1L2, RAP1GDS1, TNFRSF14, SUCLA2, NT5DC3, DNAJA2, TCF7L2, TMIGD1, MYOZ2, RBM14-RBM4, DUSP28, KCTD8, BEX4, KRIT1, RUVBL1, CSF2, USP11, SNN, CH25H, SETD4, UNC45B, OR4F29, KLHL27, KLHL35, RCCD1,
ITGBL1, SPACA1, RIIAD1, PFKFB3, PRPF19, INTS9, EIF2B5, SIRT2, TRIM65, SPATS2L, RENBP, RTL6, TTYH1, ABCD4, ARHGEF9, ASDURF, NCK1, SYT14, ADAMTS2, RTKN, ZCCHC24, SLC22A1, DISP1, CCN5, PMS2,
QPCT, ATOSA, INSRR, ARIH2, HAPLN2, KISS1, MAB21L3, FASLG, PRPH2, PSMG1, PLEKHG6, TMEM231, E2F7, KATNB1, KMT5B, NXF2, TIMP3, RABEP2, IL33R, LAGE3, MCMBP, TMEM179B, FNDC10, SLC12A4, KAT5,
KRT17, OXCT1, KRT7, WFIKKN1, CRYBG2, DUSP9, NFATC2, UPK1B, RTN4RL1, MRS2, NOC2L, MBNL1, FOXO6, MBOAT2, MGAT5B, SMAD4, CCDC85B, PRRG1, ALKBH4, LRWD1, EIF3D, PDE6A, P2RY6, GNB1, E2F3,
OXLD1, CCDC137, ZC3H3, CRYZ, MAGEB2, PRSS56, GPBAR1, LEPROTL1, BCO1, FSCB, MED20, SLC50A1, DDB2, CRX, MVD, INPP4B, DUSP10, TMEM154, SURF4, U2AF1L4, MXI1, GHR, IL12RB2, GPC6, PLA2G4D,
RAB24, LIN7A, SLC7A9, GLI3, BLCAP, ETNK2, ST6GALNAC6, NLRP12, THOC5, GDPD4, KLF9, CDKL2, CC2D1B, SEZ6L2, NOTUM, HEPHL1, ZDHHC9, RELN, ALDOC, FNDC11, ARHGAP1, ULK4, ZNF121, GALC, PKP2,
SORL1, C1QTNF7, HHIPL1, RHEBL1, KLHL3, PHKG1, RAPGEF3, SUPT7L, BEND2, SVEP1, IL24, HSPBAP1, TAAR9, MKLN1, KNCN, STOML3, OR4C6, FKBP1B, B9D2, GPR68, BCL7B, SORBS3, NSD1, MAP4K5, TGFB3,
MACIR, PDGFD, TINCR, NIPAL2, THBS4, PDIA3, CATSPER2, AMOTL1, SLC37A4, HSPB3, ATG101, GPR173, DDX47, CLDN4, SETD7, CYP26A1, KIF13A, TMEM119, ARHGEF10L, GDAP1, TRAIP, LZTR1, INVS, ANKRD33, ZFP36L2,
ALDH1A3, BLOC1S5, TNFSF12, SDSL, CDPF1, ADAMTS14, MIURF, DKK2, F8A1, THAP4, TTC39C, C5, SPDL1, TTC34, CYBC1, TMEM245, PSEN2, EXOC3, PVRIG, ADAMTS8, NR2C2AP, RAB40C, CXCR6, ADAMTSL2, TRIM52,
IQUB, SMG1, TCTA, RHOA, BMPER, TMEM109, IDNK, SNX1, CIAO2A, EEF1A2, MYOT, SYK, ZC3H12A, EDC4, CBFB, PCDHA4, SUN5, MAVS, RAB5C, DPCD, POLE3, METAP2, CDC27, PHLDA1, ZNRD2,
GABARAPL2, FKBP1C, DNASE1, TBC1D22A, DEFB118, SAMD8, MX1, SGK3, FANCB, MOSPD2, ERICH1, SCN10A, SLC61A1, ZNRF2, NEIL2, GTF2F2, ARHGAP20, SLC36A3, RAB6B, UPK3B, VPS4B, RPRM, CSF2RB, KCNU1, MYH13,
SUN3, TCAP, B3GNT4, MARCHF8, PCDHB6, USP6NL, EYA1, CRPPA, DPY19L1, PCDHGC5, SLC16A4, DDIT3, DNAH14, FOLH1, ANKRD24, GJB5, RIOX1, KPNB1, MYO15B, GKAP1, SEPTIN3, CAB39, NDST3, PIP4K2A, TMEM275,
PLPPR2, NXN, PDE4A, KCNAB1, THEM5, GRM8, SLC11A2, PLGRKT, CD274, CPNE1, HDLBP, JAM3, DEGS1, ZFP1, STAT5A, SMCHD1, LCP2, COLGALT1, NXPH4, ZNF22, CALML3, DEFB116, UHRF1, CDK14, EPAS1,
UTP23, OR4C16, HILPDA, ARHGDIB, CLEC4E, TBC1D2B, CIMIP7, KCNJ14, LMAN1L, RSBN1L, ARRDC4, CXCL17, LINC02560, CSMD1, PTAR1, TANGO2, ARVCF, ADO, NAV2, MYH9, ZFP92, TMEM248, KAT6B, CDCA8, CA1

Gene list: Ikzf3
IKAROS family zinc finger 3 (Aiolos). This gene encodes a member of the Ikaros family of zinc-finger proteins. Three members of this protein family (Ikaros, Aiolos and Helios) are hematopoietic-specific transcription factors involved in the regulation of lymphocyte development. This gene product is a transcription factor that is important in the regulation of B lymphocyte proliferation and differentiation. Both Ikaros and Aiolos can participate in chromatin remodeling. Regulation of gene expression in B lymphocytes by Aiolos is complex as it appears to require the sequential formation of Ikaros homodimers, Ikaros/Aiolos heterodimers, and Aiolos homodimers. Several alternative transcripts encoding different isoforms have been described, as well as some non-protein coding variants. [provided by RefSeq, Apr 2012] (NCBI Entrez Gene Database, 22806)
Link: https://ncbi.nlm.nih.gov/gene/22780
